# TERB2

Organism: Homo sapiens
Source: miEAA, miRTarBase mature

microRNAs (18):
hsa-miR-185-5p, hsa-miR-3150b-3p, hsa-miR-3154, hsa-miR-3179, hsa-miR-4306, hsa-miR-4311, hsa-miR-4644, hsa-miR-4668-5p, hsa-miR-4784, hsa-miR-5584-5p, hsa-miR-6124, hsa-miR-6758-5p, hsa-miR-6770-5p, hsa-miR-6825-5p, hsa-miR-6856-5p, hsa-miR-6873-5p, hsa-miR-7106-5p, hsa-miR-765
